GO term: alpha-ketoglutarate transport
Species: Bos taurus
Database: Gene Ontology annotations
Description: The directed movement of alpha-ketoglutarate into, out of or within a cell, or between cells, by means of some agent such as a transporter or pore.
Identifier: GO:0015742
Synonyms: 2-oxoglutarate transport
Parent terms: is a dicarboxylic acid transport
Aspect: biological process
Evidence codes: IEA electronic annotation; ISS sequence or structural similarity

Genes annotated directly (5):
- SLC13A2 (solute carrier family 13 member 2): involved in, IEA
- SLC13A5 (solute carrier family 13 member 5): involved in, IEA
- SLC22A6 (solute carrier family 22 member 6): involved in, IEA; ISS
- SLC22A7 (solute carrier family 22 member 7): involved in, ISS; IEA
- SLC25A11 (solute carrier family 25 member 11): involved in, IEA
